antibacterial innate immune response
Sus scrofa, Gene Ontology annotations

An defense response against a bacteria mediated through an innate immune response. An innate immune response is mediated by germline encoded components that directly recognize components of potential pathogens.

Identifier: GO:0140367
Parent terms: is a defense response to bacterium; is a innate immune response
Aspect: biological process
Evidence codes: IBA biological aspect of ancestor; IEA electronic annotation

Genes annotated directly (2):
- DEFB136 (defensin beta 136): involved in, IBA; IEA
- IL33 (interleukin 33): involved in, IBA

Genes annotated directly: involved in, IEA (9):
- NFKB1 (nuclear factor kappa B subunit 1)
- RASGRP4 (RAS guanyl releasing protein 4)
- ROMO1 (reactive oxygen species modulator 1)
- SLC15A2 (solute carrier family 15 member 2)
- STING1 (stimulator of interferon response cGAMP interactor 1)
- TFEB (transcription factor EB)
- TLR2 (toll like receptor 2)
- TLR6 (toll like receptor 6)
- UMOD (uromodulin)
